Phenotype: protein export from nucleus defective
Species: Caenorhabditis elegans
Database: WormBase phenotype annotations
Description: The directed movement of a protein from the nucleus into the cytoplasm is impaired.
Identifier: WBPhenotype:0001708
Parent terms: is a nuclear export defective

Genes whose perturbation gives this phenotype (1):
- apr-1 (Adenomatous polyposis coli protein;Adenomatous polyposis coli protein-related protein 1): (RNAi) WBPaper00029082
